Signaling events mediated by the Hedgehog family
Homo sapiens, Harmonizome dataset PID Pathways

Link: http://public.ndexbio.org/#/network/d3a49cee-6195-11e5-8ac5-06603eb7f303
Set type: pathway
Association: protein-pathway associations from curated pathways
Measurement: association by literature curation

Genes (22):
- GLI2 (GLI family zinc finger 2)
- TGFB2 (transforming growth factor beta 2)
- LRP2 (LDL receptor related protein 2)
- GRK2 (G protein-coupled receptor kinase 2)
- IHH (Indian hedgehog signaling molecule)
- LRPAP1 (LDL receptor related protein associated protein 1)
- PTCH2 (patched 2)
- HHIP (hedgehog interacting protein)
- GAS1 (growth arrest specific 1)
- SHH (sonic hedgehog signaling molecule)
- PIK3CA (phosphatidylinositol-4,5-bisphosphate 3-kinase catalytic subunit alpha)
- CDON (cell adhesion associated, oncogene regulated)
- AKT1 (AKT serine/threonine kinase 1)
- HHAT (hedgehog acyltransferase)
- PTCH1 (patched 1)
- STIL (STIL centriolar assembly protein)
- DHH (desert hedgehog signaling molecule)
- PIK3R1 (phosphoinositide-3-kinase regulatory subunit 1)
- SMO (smoothened, frizzled class receptor)
- ARRB2 (arrestin beta 2)
- PTHLH (parathyroid hormone like hormone)
- BOC (BOC cell adhesion associated, oncogene regulated)
